# DMKN

Organism: Homo sapiens
Source: miEAA, NPInter precursor

microRNAs (4):
- hsa-mir-107
- hsa-mir-122
- hsa-mir-150
- hsa-mir-6807
